calcium channel inhibitor activity
Canis lupus familiaris, Gene Ontology annotations

Binds to and stops, prevents, or reduces the activity of a calcium channel.

Identifier: GO:0019855
Parent terms: is a calcium channel regulator activity; is a ion channel inhibitor activity
Aspect: molecular function
Evidence codes: IBA biological aspect of ancestor; IEA electronic annotation

Genes annotated directly (5):
- PHPT1 (phosphohistidine phosphatase 1): enables, IEA
- MICU1 (mitochondrial calcium uptake 1): enables, IEA
- MCUB (mitochondrial calcium uniporter dominant negative subunit beta): enables, IBA; IEA
- SLC30A1 (solute carrier family 30 member 1): enables, IBA; IEA
- FKBP1B (FKBP prolyl isomerase 1B): enables, IEA
